Organism: Drosophila melanogaster
Source: Alliance of Genome Resources curated wild-type expression

Genes expressed here (6):
- Obp56a (Odorant-binding protein 56a): (embryonic stage 13, RNA in situ); (embryonic stage 16, RNA in situ); 2 more
- ss (spineless): (embryonic stage 15, RNA in situ); (embryonic stage 13, RNA in situ); 2 more
- mid (midline): (embryonic stage 15, RNA in situ); (embryonic stage 13, RNA in situ); 2 more
- ed (echinoid): (embryonic stage 15, RNA in situ); (embryonic stage 16, RNA in situ); 2 more
- ems (empty spiracles): (embryonic stage 13, RNA in situ); (embryonic stage 14, RNA in situ); 2 more
- Tb (Tubby): (embryonic stage 15, RNA in situ); (embryonic stage 16, RNA in situ); 2 more

Structure: ventral head epidermis
The epidermis of the ventral region of the embryonic head.
Identifier: FBbt:00015254
Parent terms: is a epidermis; is a anterior ectoderm derivative; part of embryonic head epidermis
